Gene set: core of nucleus accumbens
Species: Homo sapiens
Database: Harmonizome dataset Allen Brain Atlas Prenatal Human Brain Tissue Gene Expression Profiles
Set type: tissue
Association: gene-tissue associations by differential expression of gene across tissues
Measurement: gene expression by microarray

High expression (648):
MRPL33, NRTN, KRT15, RAP1GAP, NNAT, NDN, CENPVL1, TAC3, CMPK2, FLJ40288, IGFBP4, RIMBP3, LRMDA, ABCA13, BLOC1S4, BRK1, YWHAH-AS1, CHIA, CLEC1A, OR52L1, ATP6V1E2, ANAPC15, RPS6KA5, BUD31, C6,
LAMC2, TEX29, FMC1, LOC100287525, CRYAA, PROK2, FIG4, PDE7B, SLC16A8, RYBP, GPR6, DRD1, GCNT3, DRD2, ASPDH, ISL1, GALP, TMEM91, LOC391322, TMPRSS15, RXRG, LALBA, SERTAD4-AS1, KLF5, EFNA3,
RARB, COX7A2L, COA6, PDYN, RTN4IP1, NPRL2, MADCAM1, NSMCE1, SERTAD4, RASSF1, C6orf132, NAT14, CPNE5, STRIP2, ZNF22-AS1, NMBR, RAB3A, GPR88, ZNF300, LHX8, EDA, NPR1, SAYSD1, ARHGAP36, EID2,
SIX3, MRPL24, SAG, GSPT2, KIRREL3, BOLA1, KCNH1, TSPAN7, C1orf52, MSANTD1, SMOC2, NTN1, ADORA2A, TSPAN9, DLX6, BRS3, PEG10, TRIM17, COQ2, NFIC, AP2S1, AHSG, LAMTOR1, DTNBP1, KL,
TIMM21, GRWD1, PLCB2, SOCS2, SPSB2, CRACR2A, ETFB, SYNPR, RGMB, LOC100287590, ABCA10, NUDT11, POLR3GL, TPD52L1, PRUNE1, RANGRF, NAG18, PKIG, GPR62, LOC100128239, TBC1D31, VMA22, SNHG8, TNFRSF17, KCTD1,
GUCY1A1, ZSWIM6, SERF1A, DNAJC30, P2RY1, XCL1, MRFAP1L1, PCGF1, TAC1, KCNAB3, EIPR1, ZNF710, NEB, ERI3, AKR1B1, STAB2, POLR1C, GPR149, TMEM121B, CFAP184, TACC2, C3orf49, RANBP3, NRBP1, LETM2,
NRL, DSPP, DEDD2, AKR1B10P1, SPRN, THRB, FAAH, PPP3CA-DT, IQSEC1, SUCLG1, SCTR, SLC35F3, CEP72, FETUB, LOC646976, CPSF6, PDE4B, DLX5, PRKCH, EBF1, RPP25, DDX28, NPY, MCHR1, RPS21,
IFT27, DDX39B, GUCY2F, CCDC106, LCMT1, LINC00574, UBE3D, ARF1, AMBRA1, SLC35F4, NALF2, TM2D3, LOC100147773, CTCFL, BRSK1, USP44, NPAS2, PDCD1, ALPL, CD2BP2, LINC00667, WNT7A, XCL2, UBE2J2, CCR3,
PLEKHG3, LOC100132062, MRPL48, GPR151, PDRG1, HAR1A, BOD1, NTRK1, DHRS13, ABCA11P, RGS2, SDHAF2, EFHC1, MPI, SFTA3, ZNF503, TERF2IP, IKZF4, SLC18B1, PTPRM, TLE5, FBXL21P, RSPH14, ZNF513, TMEM253,
WRNIP1, PRMT8, LOC100507530, BEX4, CHCHD4, IFT22, FPR3, RGS14, NGRN, ANAPC16, LMO4, NUDT10, LOC100418883, SNRNP27, CACNA2D3, ZNF684, SPATS2L, THOC3, SH3RF2, LDOC1, DNAL4, MIR100HG, LOC728485, SAXO5, MRTFB,
YPEL2, PSAP, CORT, DIRAS3, NSMCE3, MRPS18B, TUBE1, GPC2, TM2D1, ZNF467, HTR1D, IFT43, MRPS9, CNTNAP2, NPPB, COQ10A, TSC22D1, EID2B, BLCAP, ZNF521, TOP3B, NHP2, LOC389332, PGRMC1, LOC51145,
FOXP1, MAPK4, CDC26, KIF25, NOXO1, DCBLD2, DNTTIP1, NSG2, CNTROB, TSLIG3B, SPINK1, CDK17, WDR17, TAF6L, AMBN, SLC71A1, MAGED4B, FUZ, SNAI2, HOXD12, RIN1, MC1R, NDUFS2, IDNK, IL1RAPL1,
L2HGDH, SHISAL2A, MIDEAS, LRRC10, GJB7, VPS52, TSFM, FRMD7, ACTG1, LOC729683, KLKB1, NIPAL3, THBS3, PRR19, C9orf153, PATJ, CFL1, SKAP2, CNNM4, CXCL14, PLA2G4C, ZCCHC12, TRPM8, STK11IP, WNT10A,
TIMM17B, RAB3C, MAPKAPK5-AS1, OVOS1P, FLRT3, ZNF764, NREP, SNAPC5, STX4, DNAJA3, NUP35, JTB, TSPYL1, MALSU1, EEF1A1P12, FBXO6, BUD23, DPF1, MRPL21, GMDS, RPL27A, TGFA, ZBTB49, ASH1L-AS1, HHAT,
RNASEH2B, CACTIN, B9D2, ZNF830, ACTR1B, POLR3B, PAIP2B, MED10, SECTM1, FOXO1, CDK3, ATXN3, TMEM70, F8A1, PSMG4, CRABP1, DEFB104A, SLC25A11, JADE2, SYT10, PLEKHG7, IGHMBP2, ACTR5, NELL1, PTPRQ,
RRP7A, HACD2, DGKK, WDR25, TMEM205, SLC25A38, BOD1L2, DAGLB, SCAMP1-AS1, PBX3, GSDME, MRFAP1, SLC22A31, PCDHB4, LOC100294362, ZC3H11D, XRCC5, RDH10, RPS8, TMEM106C, MAT1A, MACROH2A2, DGUOK, FRMPD1, GNRH1,
IPCEF1, SRSF10, KCNA5, HDHD3, KANSL2, AKAP5, PENK, TMEM158, GSTM2, RAE1, ULK1, DLX6-AS1, KCNJ5-AS1, ZNRF4, ZNF839, TMEM203, MORF4, PRKACG, FOXRED2, CHSY1, BTRC, MPLKIP, RBM4, ACD, ADRA2B,
MAGEH1, ANGPT2, DOCK11, PRPS2, NFS1, LYRM1, TMEM176A, CENPS, FAM131A, UCK1, GNG7, NPY1R, OR1L6, U2AF1L4, EXOSC9, LRATD1, SLC25A17, TRIM49, VKORC1L1, MRRF, ACBD6, TAS2R41, UQCC1, RBP1, PARD3,
BARX1, NUDT2, ACVR2A, KCTD9, CBX7, RAD51AP2, FBXO15, MED9, GGT6, SSR4P1, ST6GALNAC5, MGC2889, QRFPR, DACT2, PITHD1, NAT9, IMMT, MAD1L1, EPHB1, MRPL32, MTPN, SNRPF, SLC25A4, PCED1A, RAB27B,
RAI1, FCRL5, FUT4, ASB8, LINC01233, LOC100129138, IP6K2, RPP14, GLOD4, SLC35H1, SNX17, IFT52, MEIS3, RPP38, NDUFA10, RGS9, ZNF79, LSM6, RNF11, GAMT, MME, MSL3B, CARM1, DNAJB12, FBXO3,
RABEPK, GUCY1B1, LOC100131510, CNOT7, MAPKAPK5, TTC5, NGDN, TSR2, EXOSC7, TMTC1, TRHR, PUM1, CFAP20, ATOSB, TRIM51G, ANKRD45, TMSB4XP8, NCOA1, PJA1, PBDC1, SYTL5, PNMA1, FAM222A, FAM50B, SARAF,
KIF6, RALB, LPAL2, TERF2, LRPAP1, RSPH4A, CREM, PPT2, STOX2, TRDMT1, OCIAD2, DAPK1, FOSL2, POP4, UBE2Q1, HARS2, ZP1, PRR7, HENMT1, ITK, CSTF3, DDX10, FBXL22, LOC100130331, GPKOW,
C5orf58, SNU13, GTF2E2, AP2M1, ST8SIA3, LINC00324, ZCCHC18, CHMP2A, KRTCAP3, C1QBP, SPON2, PLPPR2, SNRPA1, SELENOV, DNPH1, TXNIP, ZFHX3, FRAS1, LOC729652, ZNF747, CLPP, GSTM3, MRM3, RHOF, RNF7,
SPCS2, TDRD9, SV2C, ZNF837, DACH1, DCK, NDUFB6, IFT70B, TBL1X, AK9, FGF19, MYOC, GAS2L2, APPBP2, CRY1, DGCR2, GLRX5, LRRC38, RRP7BP, TYR, TMEM128, NECTIN4, TRIM49B, DCLK3, DLL3,
DHX36, EIF4H, SYT5, EXOSC5, STEAP1, ARHGAP10, WDR31, KLHL22, STK26, HS2ST1, BCL11B, PPME1, CALCR, ZNF74, RBM23, POU3F4, TRIM32, TMEM176B, PPM1M, ETFBKMT, ALKBH5, NDUFV2, GNL2, C17orf100, POU3F1,
SLC39A6, ACTG1P4, DLG4, TBL1Y, TSLIG3C, NUDT9, SSBP4, SEC13, RAB28, ZNF252P-AS1, TNK1, SVOPL, C8orf33, CA11, PSMD10, UBE2I, LOC401913, CHP2, CD200, TRAF3IP2-AS1, SDR42E1, NDUFA2, TAF11

Low expression (463):
CBS FUCA2 ACO1 MAN2A1 PHACTR2 ADCYAP1 DENND11 LOC646890 RDH16 GATAD1 LOC389831 SPATA24 BMP15 GFI1B PTPN13 LOC440434 MCUR1 RNF2 PPM1E AGA PAX9 CDADC1 SWAP70 HDAC9 FAM181B
SPART-AS1 E2F7 AKT3 FAM47C HTATIP2 FXYD6 RMDN1 POM121L12 ID2 CHP1 PYGM PHTF1 KIR2DS4 CREB5 SEMA6A ZNF322P1 FAHD1 E2F3 LSS FLOT2 ZNF800 FRMD6 PRDX4 CLIP1 GK3
HIVEP1 NHSL1 MRGPRX1 LIMCH1 POMT2 POLD4 AP2A1 RARS2 ACOT9 HOMEZ CXXC5 DOK1 MLPH PRCP SSR3 WFDC11 PLEKHF2 RAB29 CCNYL1 RC3H1 IGDCC4 WWC1 IRF7 RHOBTB1 ECT2L
NRBP2 GK ITGA7 NUB1 ETV5 HSD17B11 SLC35G4 FAM228B LIMA1 FATE1 KTN1 HS1BP3 BHLHE22 PLEKHH3 ANKRD9 ANTKMT ALDH3A2 VPS13C IRX4 TEN1 EIF5A2 RCL1 ERGIC1 TOX3 MKNK1
TSPAN10 APOBEC3B SLC12A2 HECA ZNF441 MB ARHGEF28 LHX9 CARD10 NFIA ASB13 CLDND1 ZFPM2 MPDZ METRNL PIM1 ELL2 CADM2 UGGT2 RAP2A ZSCAN16 NEUROD1 CARD19 AMT IFI16
PTPRZ1 YES1 PROS1 CCDC192 MMS19 NSD1 CASTOR1 PTK2 TLDC2 SHC1 KATNAL1 LINC00479 ADTRP YAF2 LOC100130815 ABRAXAS1 ESYT1 GOLPH3L RHCG ASAP3 PLCD1 CRX ALDH1B1 ITGAM TBK1
PDIA6 ITGA5 GOLGA8EP CDKL1 PPIP5K2 PLAGL1 REPS1 KIF21A ZFP90 SOX30 ZNF613 NIT2 LONP2 PLXNB3 BCL10 KCTD15 P3H2 NRN1 NIN BIN2 GLIDR SLC17A6 CPD SPHAR NLRP1
SHISA6 RHEBL1 CTNS NT5DC1 CISD2 C4BPB PPP2R5A ZNF57 RAB38 MBOAT2 KCTD21 MTMR2 PGM2 CCDC159 RALGAPB FZD1 OR51M1 DPY19L1P1 AFF2 EFR3A MMP15 ABI3 GPC4 MYO5BP2 LOC414300
NTAQ1 DDX52 CTH CLHC1 CFL2 OGFOD2 SNTB2 CWF19L2 CSF1 MMP28 LOC644135 YIPF6 TSLIG3A SUSD6 CNGA3 NCALD OSBPL6 RASIP1 S100A2 ADGRG5 GUCY2GP ARHGEF3 ST6GALNAC4 TSTD2 NTF3
PIK3R5 PDSS2 SPG11 ADAMTS4 PEX2 TAGLN2 WIPI1 TREML2 PGM5 PUS7 NPHP3 NXPH3 TMEM181 SEC16B OR6B3 MROH6 NEURL3 ARG1 PTPRK ARHGAP15 SRPK3 OR2T33 LOC441666 MTIF2 TMEM207
LHX2 ZBTB16 LINC02901 KPNA4 MYLK AVEN PLA2G4E OR14C36 ACADVL BORA TGDS SLC22A10 HEPH FOXC1 ZNF112 ZNF483 DERL3 IRAK3 DCN PIAS3 LRRC4 KIAA0087 CRHR1 TRMT9B JMJD1C-AS1
GPR180 CAST SEC24A ZDHHC12 IGFLR1 PLPP7 UTP15 NEUROG1 RMP64 TTC39B PRDM5 CGB2 CCDC88A GGTA1P ZSCAN31 PRPH LAMP2 POTEA RBBP4 LY6G6E TRIM61 TNFAIP8 ATP8B1 CDH5 ACAA2
CYB5A SPATA9 IL5 WWC2 NUFIP2 BCORP1 KLHL14 PLAC9 SUPT20HL1 ZBTB7A ATP2A1 KIZ USP15 PGM3 C9orf50 KLF10 STRC FAP FXYD2 YIPF1 WNT5A SH3BP1 ZNF780A PSME4 CALU
ARHGEF25 ZDHHC21 LINC00475 IGF2-AS CYGB ILDR2 CCL3L1 STK17A SERPINB10 SRMS RBBP8 REEP3 SEC61A1 PLEKHO2 EGFEM1P ZNF449 AGPS ANXA7 XAGE2 TIPARP MFSD2B SAV1 CABCOCO1 ADAMTS6 FAT4
GDF6 CLEC2A AP1G2 OR13C4 SOX5 NOS1 HADHA LYPD6 IRAK4 IFT74 TBC1D19 TMEM97 CCDC166 RFTN1 CSE1L S100A9 PITPNC1 SLC14A1 HEATR5A LOC100130691 INPPL1 OBSL1 PPIF METTL27 SLC6A17
EIF1AX TRIB1 HYCC1 FLJ13744 IL1RAP OR10G4 GPX1P1 PRR14L UEVLD TOGARAM2 HFM1 RHOB KLK13 NABP1 LMNTD2 COL11A2 PC ANGPTL1 KRT1 PMP22 ANKH LPIN3 CHST15 LARP1B EBF2
IFT57 OMA1 CDH6 PRDM16 ZEB2 GRHL2 SS18 STRN3 KLF9 CALML4 CNOT6L ZSWIM8 MAGI3 PNPT1 MAN2B2 F5 SEPTIN11 TRADD OGA ACTR8 TMEM214 ETV7 MEOX1 DKFZp434L192 SSU72L6
CRIP1 ZNF295-AS1 DENND1B NPSR1 NHLH2 BHLHE40 FAM120A MTNR1A DPH3 ZNF845 IL33 MYO19 SH2B3 GABRP TMEM120A HEPACAM NEUROD2 NAB1 KRT3 TBCEL VRK2 CEBPB HPDL KATNA1 GCA
HOXA6 ITGA11 MYO5B RABEP2 WDR87 EMX2OS GHDC USB1 EXOC1 TBC1D20 CCR5 LOC100129852 MS4A15
